Organism: Caenorhabditis elegans
Source: WormBase phenotype annotations

Genes whose perturbation gives this phenotype (16):
- bas-1 (Aromatic-L-amino-acid decarboxylase): (allele) WBPaper00001861
- basl-1 (Aromatic-L-amino-acid decarboxylase): (allele) WBPaper00001861
- cat-1 (Major facilitator superfamily (MFS) profile domain-containing protein): (allele) WBPaper00001861
- cat-2 (Biopterin-dependent aromatic amino acid hydroxylase family profile domain-containing protein;Tyrosine 3-monooxygenase): (allele) WBPaper00001861
- cat-4 (GTP cyclohydrolase 1): (allele) WBPaper00001861
- dpy-19 (C-mannosyltransferase dpy-19): (allele) WB:WBVar00143868
- dyf-3 (Clusterin-associated protein 1 homolog): (allele) WB:WBVar00089127; (allele) WB:WBVar00242492
- eat-2 (Neuronal acetylcholine receptor subunit eat-2): (allele) WBPaper00044984
- scc-2 (Nipped-B-like protein scc-2): (allele) WBPaper00001861
- sqt-3 (Collagen triple helix repeat protein;Cuticle collagen 1): (allele) WB:WBVar00242688
- tra-2 (Sex-determining transformer protein 2): (allele) WB:WBVar00143737
- unc-122 (Olfactomedin-like domain-containing protein): (allele) WB:WBVar00144864
- unc-83 (KASH domain-containing protein;Nuclear migration protein unc-83): (allele) WB:WBVar00143983
- unc-84 (Nuclear migration and anchoring protein unc-84): (allele) WB:WBVar00143985
- unc-93 (Putative potassium channel regulatory protein unc-93): (allele) WB:WBVar00144047
- vps-18 (Vacuolar protein sorting-associated protein 18 homolog): (allele) WB:WBVar00250142

Further genes annotated to more specific terms (207):
acy-4, adt-1, arl-3, asb-1, asg-2, atp-2, bar-1, bus-12, bus-17, bus-18, bus-2, bus-4, bus-8B, C09G12.5, C49C3.11, ccpp-1, ceh-20, che-10, che-11, che-12, che-13, che-14, che-2, che-3, cil-5,
cil-7, clc-4, clec-136, clec-137, cod-1, cod-10, cod-11, cod-12, cod-13, cod-14, cod-15, cod-2, cod-3, cod-4, cod-5, cod-6, cod-7, cog-1, cogc-1, cwp-5, daf-10, daf-12, daf-19, daf-2, daf-6,
dgk-1, die-1, dpy-30, dyf-1, dyf-11, dyf-13, dyf-4, dyf-5, dyf-6, dyf-7, dyf-9, eat-4, eff-1, egl-10, egl-14, egl-18, egl-19, egl-2, egl-27, egl-36, egl-4, egl-43, egl-44, egl-45, egl-46,
egl-47, egl-5, egl-50, egl-8, emb-26, F16B3.4, F17E9.3, F20C5.11, F23A7.1, F36H5.17, F55A8.7, F56D2.8, F59G1.10, F59G1.12, F59G1.13, F59G1.4, fasn-1, fbf-1, fbf-2, fer-6, fip-3, fipr-17, flp-10, flp-12, flp-20,
flp-8, frm-8, goa-1, grd-4, hyls-1, inpp-1, inpp-5K, itr-1, kap-1, kel-3, kin-10, kin-3, klp-11, klp-6, let-23, let-60, lev-11, lev-9, lex-1, lin-1, lin-11, lin-12, lin-13, lin-15, lin-15A,
lin-15B, lin-17, lin-25, lin-26, lin-31, lin-32, lin-39, lin-4, lov-1, lov-3, mab-21, mab-3, mab-31, madd-2, mec-1, mec-10, mec-4, mec-8, mup-2, mup-4, nck-1, ncs-4, nphp-1, nphp-4, nssp-59,
nssp-78, nssp-86, ogt-1, osm-1, osm-3, osm-5, osm-6, pdf-1, pdfr-1, pha-1, phm-2, pkd-2, plc-3, R102.1, rax-3, rax-4, rax-5, rax-6, rnt-1, sax-2, ser-1, shl-1, spk-1, srf-10, srf-3,
srz-37, stam-1, swm-1, T08G5.19, tax-6, tba-6, tba-9, tbb-4, tnt-2, tnt-3, tnt-4, tps-2, unc-103, unc-18, unc-20, unc-27, unc-31, unc-43, unc-45, unc-55, unc-7, unc-79, vab-3, xbx-1, Y110A2AL.7,
Y41E3.6, Y48A6C.11, Y48A6C.12, Y75B8A.33, ZC247.1, ZC247.2, ZC247.6

Phenotype: male mating variant
Any variation in the specific actions or reactions of the male that are associated with reproduction compared to control.
Identifier: WBPhenotype:0000648
Parent terms: is a copulation variant; is a male behavior variant
Child terms with annotated genes: male mating efficiency reduced (75); male mating latency variant (6); male mating defective (128); post mating variant (3); pre hermaphrodite contact variant (8); post hermaphrodite contact variant (99); male response to hermaphrodite variant (32)
